# oxidoreductase activity, acting on the CH-NH2 group of donors, NAD or NADP as acceptor

Organism: Candidozyma auris
Source: Gene Ontology annotations
Aspect: molecular function
Evidence codes: IEA electronic annotation

Catalysis of an oxidation-reduction (redox) reaction in which a CH-NH2 group acts as a hydrogen or electron donor and reduces NAD+ or NADP.

Genes annotated directly (3):
- B9J08_000613: enables, IEA
- B9J08_000740: enables, IEA
- CJI97_000615: enables, IEA

Further genes annotated to more specific terms (1):
GDH2

Identifier: GO:0016639
Parent terms: is a oxidoreductase activity, acting on the CH-NH2 group of donors
Child terms with annotated genes: amino-acid dehydrogenase [NAD(P)+] activity (1)
